Organism: Homo sapiens
Source: miEAA, GO Annotations indirect mature

microRNAs (21):
hsa-let-7e-5p, hsa-miR-132-3p, hsa-miR-133a-5p, hsa-miR-133b, hsa-miR-143-3p, hsa-miR-15b-5p, hsa-miR-203a-5p, hsa-miR-204-5p, hsa-miR-21-5p, hsa-miR-211-5p, hsa-miR-29b-3p, hsa-miR-302a-5p, hsa-miR-320a-3p, hsa-miR-338-3p, hsa-miR-451a, hsa-miR-491-5p, hsa-miR-524-5p, hsa-miR-892b, hsa-miR-9-3p, hsa-miR-9-5p, hsa-miR-942-3p

microRNA set: negative regulation of epithelial cell differentiation involved in kidney development (GO:2000697)
